folate transmembrane transport
Bos taurus, Gene Ontology annotations

The process in which a folic acid, or one of its derivatives (dihydrofolate, tetrahydrofolate, methylene-tetrahydrofolate or methyl-tetrahydrofolate) is transported across a membrane.

Identifier: GO:0098838
Parent terms: is a folic acid transport; is a vitamin transmembrane transport; is a carboxylic acid transmembrane transport
Child terms with annotated genes: folate import across plasma membrane (3)
Aspect: biological process
Evidence codes: IEA electronic annotation; IMP mutant phenotype

Genes annotated directly (3):
- ABCC5 (ATP binding cassette subfamily C member 5): involved in, IEA
- SLC19A1 (solute carrier family 19 member 1): involved in, IMP PMID:10787414; IEA
- SLC46A1 (solute carrier family 46 member 1): involved in, IEA

Further genes annotated to more specific terms (1):
- LRP2 (LDL receptor related protein 2)
